microRNA set: Trachea
Species: Mus musculus
Database: miEAA, miRWalk Organs mature

microRNAs (3):
mmu-miR-30c-5p, mmu-miR-30a-5p, mmu-miR-125b-5p
